Transcription factor: NFATC2 (nuclear factor of activated T cells 2)
Species: Homo sapiens
Database: ChEA3 tissue library, cervix
Content: genes co-expressed with the factor in samples of this tissue

Co-expressed genes (300):
TIFAB, HBA2, IGHV1-69-2, RP11-294C11.2, IGHV4-59, IGHV3-21, IGLV8-61, IGHV3-6, IGLV6-57, IGHV3-23, IGHV4-39, IGLV1-40, IGLV2-14, IGHV3-48, IGKV2-29, IGHV3-73, IGLV3-19, IGLV1-44, IGHV3-74, CD6, TRBV5-1, IGHJ3P, TRAJ29, RP11-120K18.3, IGLC2,
GPR174, IGHV3-49, IGKV3-20, LCN6, IGLV4-3, TRBJ1-5, TRAJ6, IGHV4-34, TRBJ1-6, LGALS7, IGHG1, IGHV6-1, IGLV2-8, IGKV2-24, IGLJ3, ADAMTS4, IGHV3-43, IGKV1-8, TRAJ38, IGLV1-47, IGHJ2, HCG4P11, XAGE1A, IGHV1-67, IGHV3-72,
IGHV3-7, IGLV3-21, SLC17A9, IGHV3-60, GIMAP3P, PLEKHG7, CD5, IGHA2, CH17-60O17.7, TGM2, CSF3, IGHV3-30, IGHV3-33, ZAP70, IGHV3-62, IGHV2-5, IGHG2, IGHM, IGHV3-11, IGKV6D-21, IGHV1-58, IGHV3-63, RP11-1094M14.8, IGLV1-51, TRBJ1-4,
IGLV3-27, PPP1R16B, HAPLN3, IGHV3-13, COL18A1, IGHV4-55, RP11-91J3.1, TRBJ1-2, IGHV4-28, IGKV1-39, NOTCH3, PPEF2, IGKV3D-11, IGLV2-23, RP11-231N9.1, IGHV1OR15-2, IGLV2-11, IGLV3-10, STUM, IGHV4-61, IGHV1-18, AC233755.1, CALB2, TRAJ13, NFATC1,
CD3E, IGHV3OR16-9, ESAM, PLLP, IGHV3-53, TRBV20-1, TRAV26-2, LLNLF-176F2.1, NRSN1, CRISPLD2, GPR15, AC233755.2, ADAM8, IGHV4-4, IGLV3-1, CH17-224D4.1, IGLV3-25, C1QC, TRBV19, IGHV1-14, IGHV3-15, ABCA13, TRAJ36, TRAJ50, POU2AF1,
SKI, IGFBP5, CIITA, TRBV15, TRBV6-6, IGHJ1, FCGBP, CH17-224D4.2, TRAJ46, IGLL5, IGHV1OR15-9, IGKV2D-30, DUOX1, IGHV3OR16-8, TRAJ23, SPOCK2, TMC8, IGHJ2P, CD93, PTP4A3, IGHV3-52, IGHV1-46, IGHV3-71, HBA1, DYSF,
EFS, IGKV2OR22-4, IGLV5-45, OR2I1, RP11-731D1.3, TNXB, STAB1, IGKV1D-35, RP11-744O11.2, IGLV7-43, IGLC1, TRAV21, PAX7, EPHB3, CX3CL1, CASZ1, IGKV3-11, LIF, ST6GALNAC2, AQP1, PML, TRBV2, IGHV3OR16-7, RASSF10, SIGLEC1,
AKR1E2, IGHA1, TRBV18, HIVEP3, VWA1, HLA-E, TRBV4-1, PRDX3P4, IGKV3-15, AC008810.1, AL135745.1, IGKV3D-20, IGKV2-28, NLRC5, TRBV6-1, TRAJ9, PTX3, KRT15, MZB1, B4GALNT3, ENPP7P12, RPL32P1, CPNE5, EPHX3, TNS1,
TGFB1, LLNLF-173C4.2, IGHJ4, UBA7, IGLC3, GRAP2, H3C11, BPIFA3, GFRA2, RP11-293F5.8, C11orf96, IGKV1D-39, DTX2P1, IGHV3-20, IGHV1-45, TRAJ19, HLA-V, ACKR1, AMZ2P2, H3C12, DUOXA1, SHC2, ETS2, HS3ST4, KLHL25,
EBF4, RP11-43D4.2, SOD3, TAP1, GPSM3, IGKV2D-29, IGLV2-5, FZR1, IGLV1-36, GIMAP1-GIMAP5, CLDN4, RP11-514P8.6, CEACAM21, KCNA5, IQCF2, GRAP, IGHV3OR16-10, FOSL2, ITPKB, ZSCAN18, ADAMTS9, LCN1P1, C1QA, PPP1R12B, TRPV4,
TRAJ7, TRBV9, IGKV2D-40, RP11-503I22.2, IRF1, WDR87, TNC, MAPK13, ROBO3, PTGDS, IGKV5-2, PLA2G2A, H2AC9P, E2F3P1, KDM4B, RP11-295B17.6, CD7, RELB, RP11-185O21.1, DTX2, PRSS45P, HEYL, IGLV4-69, IGKV1-33, NEK4P1,
TRBJ2-7, NOTCH1, AL049829.1, PKD1P5, IGKV4-1, VANGL2, ATP5MC2P3, ACSS1, RP11-152F13.13, IGKV1-12, IGKV2-40, PEBP1P3, RASAL3, TRAJ40, SPTBN5, ZFHX2, ANO9, ITGA7, NTRK2, IGHV1-24, SECTM1, AL513122.2, KIR2DL4, SACK1F, IGSF9
